# inflammatory bowel disease 12

Organism: Mus musculus
Source: Alliance of Genome Resources disease annotations
Evidence codes: TAS traceable author statement

An inflammatory bowel disease that has material basis in variation in the chromosome region 3p21.3.

Associated genes (1):
- Gnai2 (G protein subunit alpha i2): implicated, TAS (Gnai2<tm1Lbi>) PMID:7663509; TAS (Gnai2<tm1Lbi>) PMID:8613481; TAS (Gnai2<tm1Lbi>) PMID:15219458

Shown not to apply (1):
- Gnai2 : not implicated, TAS (Gnai2<tm1Lbi>) PMID:15219458

Identifier: DOID:0110887
Synonyms: IBD12
Parent terms: is a monogenic disease; is a inflammatory bowel disease
